microRNA set: AACAACA
Species: Homo sapiens
Database: miEAA, miRBase Seed family mature

microRNAs (1):
- hsa-miR-196a-1-3p
